# ENO2

Organism: Homo sapiens
Source: miEAA, NPInter mature

microRNAs (66):
hsa-miR-1180-3p hsa-miR-1197 hsa-miR-1255a hsa-miR-1255b-5p hsa-miR-1302 hsa-miR-130a-3p hsa-miR-1539 hsa-miR-15a-3p hsa-miR-188-3p hsa-miR-1972 hsa-miR-199a-3p hsa-miR-199b-3p hsa-miR-205-3p hsa-miR-21-3p hsa-miR-2110 hsa-miR-23a-3p hsa-miR-23b-3p hsa-miR-3065-3p hsa-miR-3116 hsa-miR-3138 hsa-miR-3153 hsa-miR-3155a hsa-miR-3163 hsa-miR-3174 hsa-miR-3183
hsa-miR-3185 hsa-miR-3190-5p hsa-miR-338-3p hsa-miR-33a-3p hsa-miR-33b-3p hsa-miR-374a-3p hsa-miR-374b-3p hsa-miR-376a-3p hsa-miR-376b-3p hsa-miR-4271 hsa-miR-4276 hsa-miR-4298 hsa-miR-4311 hsa-miR-4328 hsa-miR-449b-3p hsa-miR-450b-3p hsa-miR-495-3p hsa-miR-518a-3p hsa-miR-520g-3p hsa-miR-520h hsa-miR-527 hsa-miR-548a-5p hsa-miR-548b-3p hsa-miR-548c-3p hsa-miR-548d-3p
hsa-miR-548h-5p hsa-miR-548i hsa-miR-548j-5p hsa-miR-548w hsa-miR-548x-3p hsa-miR-559 hsa-miR-570-3p hsa-miR-572 hsa-miR-577 hsa-miR-579-3p hsa-miR-597-5p hsa-miR-628-3p hsa-miR-7-1-3p hsa-miR-7-2-3p hsa-miR-769-3p hsa-miR-93-3p
